MKN45
Homo sapiens, Harmonizome dataset COSMIC Cell Line Gene Mutation Profiles

Human gastric adenocarcinoma, established from the poorly differentiated adenocarcinoma of the stomach (medullary type) of a 62-year-old woman. (BRENDA Tissue and Enzyme Source Ontology, BTO_0001225)

Set type: cell line
Association: gene-cell line associations by mutation of gene in cell line
Measurement: gene mutation by data aggregation

Genes (497):
ZBED4, SYNPO, GALP, SCN7A, MOGAT3, ZFP90, ITLN2, PRMT9, EHD1, GRID2IP, OR10A7, SLC35E2A, DGAT2, LSM14B, PRPSAP1, MYBPH, GTF2H4, BBS9, RBM12B, L3MBTL4, TOGARAM1, TBC1D9, PRDM5, RP1L1, DDB1,
B3GAT3, CR2, SASH1, VCAN, KIAA0319L, A2M, EPHB4, TRRAP, MYO7B, ITIH1, ATF1, ANKRD42, OR1E1, LRRD1, AP1G1, MAGEA3, GCKR, TNPO1, PCDH7, MUC4, NAV3, VCX2, SV2C, PRPF31, GRIN2C,
ARHGAP26, NPPB, RALGDS, DLL1, NPEPPS, MAST3, PDE3B, ZNF484, UBAP2L, MYH15, GRIN3A, ESX1, ANKRD30B, TRO, CMKLR2, PAGE2, UCP2, ITPR1, MLLT1, CELSR2, CPED1, CMYA5, PELP1, USP17L2, MAP3K4,
RD3, PPP6R1, SLC19A3, PXDN, GRXCR1, CCDC63, INSYN2A, ALPP, MUC5AC, LILRB5, STRC, SPEG, OBI1, HS3ST5, NWD2, SH3PXD2A, MGAT1, PLCL2, TMPRSS15, SYTL2, SPECC1, RPA4, TCHHL1, CASQ1, MIB2,
SEC22A, NPEPL1, OTOS, NID2, ACSL3, THBS1, RNGTT, XIRP1, EIF3M, ZNF862, TSHZ1, FAT4, SSBP4, CYP24A1, FUT1, LRP1B, PLK4, SH2D5, FTH1P19, KRABD5, GPM6A, FAM177A1, GRAMD1A, NEDD4L, ARHGEF40,
SH2D2A, CRAT, SLC26A3, KCNH3, ADGRA3, TERF2IP, KCNAB2, ABCC3, FSTL5, ATP9A, GAB3, MUC5B, INSL4, LAD1, TM6SF2, DCAF4, TMT1B, HGFAC, ARCN1, MYH8, GBA1, PPL, PSMC4, ZKSCAN5, RFX8,
THADA, GANAB, FERD3L, PCDHGC3, GIMAP7, HRC, CDH1, FOLR3, ONECUT1, CCDC83, ERMAP, ZNG1A, LONP1, RFX4, PAPPA, CFAP74, STRAP, PRKN, IRS1, GRIA1, HSD17B7, UBA5, AHNAK2, CHRNB1, FST,
ACE, PCDHB5, XPC, OR52B6, P4HB, NICN1, ANKRD30A, DIO2, UCHL5, CRYGN, EBI3, DOCK9, MRS2, HNRNPL, WNK4, ELF3, VPS13D, DSCAM, NES, MARK3, HMCN1, MAD2L2, RAB4B, EFR3A, FHAD1,
TMEM229B, ZNF7, ACSF3, SUCLG1, LRRC14B, DRGX, NTF3, SHANK2, CAMTA1, NR3C2, SRRM2, RHBDD1, REM1, NPR3, CDC50A, ATRX, PPP6R3, SLC13A1, NKX2-2, AATF, GAPVD1, ANKRD36, TUBGCP2, CHD6, CARM1,
RIPOR2, BLZF1, ZNF277, DRC11, RYR3, HEG1, ADAM17, ADAMTS5, PSKH2, SPANXD, ANKRD36C, YOD1, SVIL, IPO8, POLR3E, ACP6, KIF21B, LMO7, EFS, ANOS1, TRIM36, PDZD2, FRY, SLC9A8, ZBTB7A,
RELN, BRPF1, BLID, PCLO, KCNJ3, AGFG1, DMAP1, ABCA13, GRIA3, POTEH, VCX3A, ZNF16, GFOD2, GXYLT1, EIF2AK4, ARHGEF6, FZD7, SLC35H1, CYB5A, LAMC1, ITGA10, MRPL12, FCSK, LRRTM1, SLC29A3,
MCOLN1, ABCG8, CLCN4, SLC16A14, TAS1R2, CORO1A, LAMA3, CRYGA, INSRR, CYP2C9, SENP7, TCHH, TTLL7, RIMS2, FAM174A, PTPN13, ERBB4, RAB11FIP2, CIDEB, CH25H, FBXO40, TMCO6, CDC50B, TP53BP2, CHST15,
CPEB2, DNAAF2, DMXL2, TUBB1, ZBTB37, RGS22, NUTM2D, KRTAP25-1, IMMT, SORCS3, SCAF4, SCN4A, TDO2, KALRN, EGFLAM, SRGAP3, ATF6, FAM120C, ZNF813, USP11, ZC2HC1C, NOTCH2NLA, OTOP3, IFNL2, ZNF107,
RIC8A, ZNF729, KRT13, BLTP2, CSMD3, SURF6, KIF18B, CRIPAK, SHKBP1, TMEM63C, SMC3, DNAH7, ZNF385B, OR2AP1, KIRREL3, USP48, SLC32A1, RBM27, SF3B3, TP53, KMT2C, MIB1, ROBO2, BRCA1, EDEM2,
JPH1, MXRA7, SPTA1, GPR12, LRRC38, SETDB1, DST, TACC1, MRPL53, ZFHX3, SLC30A4, ZFAND2B, FREM2, ARSF, ABCA1, GSAP, CEACAM5, WDR36, ANP32B, STAP2, MYO18B, TBC1D5, LRRC43, RYK, PSME4,
FAT1, DHX40, C2, DDIT4L, USP6, SHC4, SARDH, ADAMTS14, PRX, MICAL3, USH2A, ODF1, CNOT2, PDE4DIP, ATG10, SCRG1, MGAM, MMEL1, ADCY4, CSMD2, GSX1, POTEC, CCDC87, LCMT2, FLG2,
PSMD1, MPO, OTUD6B, HYDIN, FNDC1, EML3, FANCA, NXPE2, ZNF14, ITIH4, HCN3, SPTB, ORAI1, HARS2, HDGFL1, SIN3B, CDC25B, LNPEP, HYOU1, SEMA3D, STAB1, PIKFYVE, SDK1, EZH1, SLC2A7,
OSBPL3, TAAR2, NUTM2A, SLCO2B1, ATP2A1, MUC16, TMEM97, B3GAT1, MYH6, ANK2, RETSAT, SLC12A6, DRC5, EXOC6, ITGA6, CPQ, GRM6, AGMO, ASH1L, DTX2, CD22, TRPS1, DCTN1, FRG2C, CCNJL,
DLC1, SUSD5, ZGPAT, TTC3, MAOB, MYBPC1, RFNG, ZNF614, ACKR3, NAV1, DYRK2, RBM12, MYO19, CARMIL2, NLRP12, TBC1D8, INPPL1, OR2A25, TBX22, ENTPD3, ACBD4, H6PD, BCOR, FBXW9, KIF9,
ATP2B1, LIG4, GAK, FNBP1, CHDH, RAVER1, ASTN1, CYTH3, TUBB8, TGFB3, NTN4, KLHL20, TMEM61, TBL1X, D2HGDH, ATP7B, PKHD1, CASP5, ATXN7L1, PPP1R26, PKD1L2, SCAF1
